Organism: Homo sapiens
Source: Enrichr library Jensen TISSUES
Set type: genes or proteins expressed in a tissue or cell type
Resource: http://tissues.jensenlab.org/

Genes (22):
- ANAPC1 (anaphase promoting complex subunit 1)
- ANAPC11 (anaphase promoting complex subunit 11)
- ANAPC13 (anaphase promoting complex subunit 13)
- AP1M1 (adaptor related protein complex 1 subunit mu 1)
- ASZ1 (ankyrin repeat, SAM and basic leucine zipper domain containing 1)
- CAPRIN1 (cell cycle associated protein 1)
- CARS2 (cysteinyl-tRNA synthetase 2, mitochondrial)
- CDC26 (cell division cycle 26)
- DBF4 (DBF4-CDC7 kinase regulatory subunit)
- DOLK (dolichol kinase)
- EFTUD2 (elongation factor Tu GTP binding domain containing 2)
- GPT2 (glutamic--pyruvic transaminase 2)
- LSM4 (LSM4 homolog, U6 small nuclear RNA and mRNA degradation associated)
- NIPA1 (NIPA magnesium transporter 1)
- NUP88 (nucleoporin 88)
- PPM1F (protein phosphatase, Mg2+/Mn2+ dependent 1F)
- RRP9 (ribosomal RNA processing 9, U3 small nucleolar RNA binding protein)
- SEC24B (SEC24 homolog B, COPII component)
- SF3A3 (splicing factor 3a subunit 3)
- TMEM18 (transmembrane protein 18)
- TPST1 (tyrosylprotein sulfotransferase 1)
- TXK (TXK tyrosine kinase)

Gene list: Megagametophyte
